Disease: factor X deficiency
Species: Homo sapiens
Database: Rat Genome Database disease ontology annotations
Description: A blood coagulation disease that is characterized by the partial or complete absence of factor X activity in the blood.
Identifier: DOID:2222
Synonyms: congenital factor X deficiency; congenital Stuart factor deficiency; F10 deficiency; F10-related disorder; factor X deficiencies; Stuart-Prower deficiency
Parent terms: is a autosomal recessive disease; is a hemorrhagic disease; is a Inherited Blood Coagulation Disease; is a Coagulation Protein Disorders
Evidence codes: EXP inferred from experiment; IAGP association of genotype and phenotype

Genes annotated directly (1):
- F10 (coagulation factor X): EXP from CTD; IAGP from ClinVar; IAGP from OMIM; 5 more
